Gene list: Calcimycin
Species: Homo sapiens
Database: Harmonizome dataset CTD Gene-Chemical Interactions
Description: An aminobenzoic acid that has formula C29H37N3O6. (Chemical Entities of Biological Interest Ontology, CHEBI_3305)
Link: http://ctdbase.org/detail.go?type=chem&acc=D000001
Set type: chemical
Association: gene-chemical associations by manual literature curation
Measurement: association by literature curation

Genes (65):
KCNN4, ANO1, NGF, MPO, CASP3, TNFSF10, CD40, RCAN1, NOS3, VEGFA, NTF3, EDN1, GPX4, CSF2, GCH1, SELL, NFKBIA, IL1B, SRC, IL18R1, IL13, ITGB2, NOS2, BCL2L1, ERN1,
SPTAN1, HMOX1, CDH1, NFATC4, IL4, CXCL8, CD69, HSPA5, ALOX5, PYGL, DDIT3, CASP7, IL6, ITGAM, CCL11, CASP1, MAPK3, NAGA, NFATC1, NFATC3, NFATC2, IFNG, FGF1, PTGS2, HSF1,
IL3, PRKCD, CCL5, EIF2A, TNF, UHRF1, SIRT1, MAPK1, TAT, IL5, CCL2, SP1, IL2, AKT1, RELA
